Organism: Homo sapiens
Source: Harmonizome
Phenotype-causing gene mutations of human phenotypes from disease knowledgebases

## abdominal colic
Genes: ALAD

## progressive peripheral neuropathy
Genes: ARSA, LYST

## abnormality of the epiphyses of the 3rd finger
Abnormality of one or all of the epiphyses of the proximal, middle, and distal phalanges of the 3rd finger. (Human Phenotype Ontology, HP_0009320)
Genes: GDF5

## pectoral muscle hypoplasia/aplasia
Genes: ALX3, NSDHL, SALL4, TBX3, TBX5

## cleft in skull base
A bony defect in the skull base. (Human Phenotype Ontology, HP_0009752)
Genes: HYLS1

## marked delay in bone age
Genes: LHX4

## pseudoepiphyses of the 2nd finger
A pseudoepiphysis is a secondary ossification center distinct from the normal epiphysis. (Human Phenotype Ontology, HP_0009495)
Genes: GDF5

## 2nd-5th toe middle phalangeal hypoplasia
Genes: HOXD13

## arterial intimal fibrosis
Formation of excess fibrous connective tissue in the tunica intima (innermost layer) of arteries. (Human Phenotype Ontology, HP_0011353)
Genes: BMPR2

## triangular epiphyses of the 2nd finger
A triangular appearance of the epiphyses of the 2nd finger of the hand. (Human Phenotype Ontology, HP_0009498)
Genes: GDF5

## bullet-shaped middle phalanges of the hand
Bullet-shaped phalanx refers to a short and wide phalanx that tapers distally. Bullet-shaped phalanges lack the normal diaphyseal constriction. (Human Phenotype Ontology, HP_0009845)
Genes: NFIX

## congenital hypertrophy of left ventricle
Genes: ABCC9

## enlarged epiphyses of the middle phalanges of the hand
Genes: GDF5

## impairment of galactose metabolism
An impairment of galactose metabolism. (Human Phenotype Ontology, HP_0004915)
Genes: GALE, GALK1, GALT, SLC2A2, SKIC3

## profound hearing impairment
A profound (essentially complete) form of hearing impairment. (Human Phenotype Ontology, HP_0012715)
Genes: CIB2, FGF3, MYO15A, RDX, TBC1D24

## abnormal ossification involving the femoral head and neck
Genes: DYM, LBR

## enlarged epiphyses of the proximal phalanges of the hand
Genes: GDF5

## hyperextensibility of the finger joints
The ability of the finger joints to move beyond their normal range of motion. (Human Phenotype Ontology, HP_0001187)
Genes: BRAF, HRAS, PTDSS1, RPS6KA3, SMS

## first degree atrioventricular block
Genes: DMPK, GJA1, GJA5, GPD1L

## refractory macrocytic anemia
Genes: RPS14

## alveolar ridge overgrowth
Increased width of the alveolar ridges. (Human Phenotype Ontology, HP_0009085)
Genes: CD96, DHCR24, OFD1, TBX15

## lop ear
Anterior and inferior folding of the upper portion of the ear that obliterates triangular fossa and scapha. (Human Phenotype Ontology, HP_0000394)
Genes: C12orf57, CHD7, COL1A1, COL5A1, COL5A2, SEMA3E

## patellar hypoplasia
Underdevelopment of the patella. (Human Phenotype Ontology, HP_0003065)
Genes: PITX1, RECQL4, TBX4

## recurrent pancreatitis
A recurrent form of pancreatitis. (Human Phenotype Ontology, HP_0100027)
Genes: CDC73

## abnormality of phytanic acid metabolism
An abnormality of phytanic acid metabolism. (Human Phenotype Ontology, HP_0010965)
Genes: PEX2, PEX7, PHYH

## progressive proximal muscle weakness
Lack of strength of the proximal muscles that becomes progressively more severe. (Human Phenotype Ontology, HP_0009073)
Genes: LDB3

## inferior vermis hypoplasia
Underdevelopment of the inferior portion of the vermis of cerebellum. (Human Phenotype Ontology, HP_0007068)
Genes: BMP4, GRM1, L1CAM, PIEZO2

## abnormality of the epiphyses of the middle phalanges of the hand
Genes: BMP2, BMPR1B, GDF5, TRPS1

## alveolar proteinosis
Abnormal accumulation of surfactant-like, periodic acid-schiff-positive lipoproteinaceous material in macrophages within the alveolar spaces and distal bronchioles. This results in gas exchange impairment leading to dyspnea and alveolar infiltrates. (Human Phenotype Ontology, HP_0006517)
Genes: ABCA3, CSF2RB, SFTPB, SFTPC, SLC7A7

## extrapyramidal dyskinesia
Genes: C9orf72, DPYS, TSEN2, TSEN54


Collection: HPO Gene-Disease Associations
